GABA shunt
Homo sapiens, Biocyc, Enrichment Map gene sets

Identifier: GLUDEG-I-PWY

Genes (7):
GAD2 ABAT GLUD1 GLUL ALDH5A1 GAD1 GLUD2
